Organism: Homo sapiens
Source: ChEA3 tissue library, ovary
Content: genes co-expressed with the factor in samples of this tissue

Co-expressed genes (300):
CUL4A, SSRP1, HNRNPAB, RRM2, H2AZ2, SRSF1, ZWINT, YBX1, CDCA5, FEN1, SERBP1, SRSF2, NPM1, MCM10, LMNB1, PCNA, CDCA8, TRIP13, UBE2C, HJURP, KIF11, ATP1B3, SLBP, PPP2CA, CCNA2,
PRPS1P2, RFC3, TPM3, ASF1B, WDR5, HNRNPH1, PPIA, YKT6, SASS6, DCUN1D5, METAP2, TEX261, CDC6, SUPT16H, FKBP1A, TPX2, NCAPG2, KIF2C, FOXM1, HNRNPD, AC114776.1, NSA2, USP1, DHFR, SRSF9,
DHX33, EIF2S2, DKC1, TARS1, TACC3, MRPL16, EIF3J, TCF19, DEPDC1, RPA1, CDC7, UBE2S, SAE1, KIF20A, CDCA2, KIF4A, CDV3, TAF5, KHSRP, CDC25A, COX5BP6, CDK1, AC005363.9, RFC4, NUDT21,
BCL2L12, PATL1, XRCC6, RP11-529F4.1, TUBA1B, PHF19, DDX1, SLC35G1, ERCC6L, ZNF367, CDCA4, DDX21, CCNB1, RAD51, SNRPB, IMMT, ALYREF, FIGNL1, MSH2, UBE2FP3, KPNB1, EEF1E1P1, CEP55, SNRPA, USP14,
METTL23, H2AZ1, CHTF8, CH17-13I23.3, HNRNPA1, RAN, HDGF, NASP, COTL1, SNX24, CYCSP10, AURKA, NOL11, JPT1, PPP3R1, UCK2, PA2G4, CDK2, NUSAP1, RP13-685P2.7, EZH2, PSME3, HCCS, PSMC3IP, RP3-468K18.6,
YWHAH, TATDN2, NDC1, TYMS, SRP68, CDC25C, UBE2T, RUMY2, PROSER2, GLYATL1P2, HNRNPA2B1, ARHGAP11A, PPP2R2A, MED19, CTD-2124B8.2, CTDNEP1, SNX12, MGME1, GNPNAT1, HNRNPDL, PCID2, MCM3, GLRX2, PRMT5, CKS1B,
STIP1, PTBP1, DDX46, DBF4, TCOF1, NSD2, MCM4, PDSS1, TUBB, FAM27B, DESI2, TUBA1C, HELLS, C1QBP, CDC20, CENPH, FUBP3, HSPD1, GTSE1, KHDRBS1, RAD23B, TCERG1, TMEM109, CHAC2, C5orf34,
CHAMP1, MTA2, PRC1, SHCBP1, DAZAP1, NUF2, STIL, RP5-1142J19.2, SRP72, RBM17, CTD-2010I16.1, ELOCP19, MAT2A, PPIH, TPD52L2, RP11-521C10.1, DLGAP5, MCTS2, KPNA2, WDR77, PIP5K1A, SYNCRIP, MRPS27, CCNE2, EMD,
POC1A, EXO1, HNRNPM, GEMIN5, MCMBP, CCDC137, PSMD3, PPP1CC, GPATCH11, DIMT1, UNG, FAF1, PTPN1, POLR1E, SLC16A1, RAB14, WDCP, FCF1P2, DUT, RACGAP1, RP11-326C3.16, PLK1, ENTR1, CCT5, DTL,
CKAP5, PDE6D, RAC1, HMGB1, HSPA8, FBXO5, CDCA7, MIEF1, ZFP91, PPM1G, USP7, SLC25A32, EMC8, UBE2E1, SLC7A5, MRPL37, SMARCD1, SNX5, HMCES, RAVER2, CDC37, EMC6, UBE2Z, YWHAB, PICALM,
CCT4, ABCE1, NOLC1, RP11-114F3.5, SLC7A1, PPIF, BTF3, NCAPG, HNRNPUL1, TK1, NUDT5, NEMP1, CENPA, PRR11, ACSL3, RP11-562I5.2, SNRPCP3, RUMY4, TSACC, GRSF1, RP11-110I1.5, FANCI, PRPF4, LRRC59, UBQLN1,
CFL1, CAVIN1, RARS1, SKA2, SENP3, PITHD1, SAAL1, CBX1, PABPC1, FARSB, HNRNPC, PPP6C, MCIDAS, NAA50, ERH, BIRC5, NOL7, RDH14, RHEB, CCN1, POLE2, HMGA1, ZDHHC5, GANAB, FH

Transcription factor: TFDP1 (transcription factor Dp-1)
